Organism: Homo sapiens
Source: ChEA3 tissue library, all tissues
Content: genes co-expressed with the factor in samples of this tissue

Co-expressed genes (300):
C11orf91, MVK, KRT18P52, RP11-768G7.1, EVI5L, NCBP3, OR1X1P, ZSCAN18, FFAR2, TLX3, IL17RA, CNKSR3, SIRPB2, LILRA2, NUAK2, ETF1P2, MEFV, EIF3KP3, DELEC1, TXNL4A, THEM4, RASGRP4, LMO1, THEMIS2, GLT1D1,
SHISA7, RP11-626I20.1, MYO1F, MXD1, NLRP12, CHD7, PHF21A, NFAM1, NKTR, TNFRSF10C, RASSF2, RP11-290L7.5, CLEC4E, LRRC25, PHC2, CLEC7A, HES5, ADAMTS13, SSH2, FAM157A, DENND3, CFP, RPSAP66, P2RY13, EFNB1,
MNDA, APAF1, BAZ2B, KDM6B, BST1, MEX3A, EFS, ITGAX, LILRB3, SIRPB1, FPR2, C5AR1, RP11-631M6.2, ATG16L2, CSF3R, AP5B1, ADGRE2, XPO6, KIAA0232, NCF2, TLR8, RP11-283C24.2, ADGRG3, FPR1, CSF2RB,
RPS15AP27, TET2, AC018755.18, TLR2, CEP68, FCAR, CAPS, USP42, CFLAR, TREM1, DMXL2, LYST, CLIP1, VNN2, SHH, PROK2, LILRA6, SCG5, PTAFR, IRAK3, SLC11A1, TMEM154, HCK, NAIP, UPF2,
RPS2P41, CR1, SPI1, RNF149, CXCR2, CEACAM3, RIN2, HMGN2P18, CPPED1, SMAP2, TLR4, LILRA5, RPRML, BCL6, STK11IP, NEUROG3, MARK4, GNRHR2, CYP4F3, NHSL2, VSIR, RGS2, LILRA1, SPP2, WNT4,
LRRK2, FMNL1, SLC12A6, NT5C2, RELT, SIGLEC5, APOBR, RP4-756H11.5, ARAP1, THBS3, NCF1B, TEKT2, RSF1, CXCR1, RP3-497J21.1, PLXNC1, MMP25, TSC1, PCMTD1, HSPE1P10, ARRB2, ATP5MGP4, KDM7A, QPCT, PLCB2,
CD300LB, FCN1, KDM5D, SORL1, GCA, TMEM170B, AOAH, SIGLEC14, TREML2, SDK2, HRH2, RP1-229K20.5, NLRP1, APOBEC3A, CREBBP, CTSS, WDR87, NSD3, TLR1, RP11-40C6.2, EVI5, FRAT1, RGPD5, FGR, RP11-206L10.2,
ALOX5, IL6R, CTC-479C5.11, ZNF467, ZBTB37, DDAH2, NOD2, VPS13C, ABCA5, VWA5B1, SAMD8, ADGRE3, PABPC1P11, ITGAM, WAS, TLR6, PIAS1, GABPB2, TREML4, NLRC4, FCGR3B, AC006978.6, GMIP, FGD4, FGL2,
HES4, AC024937.4, MAP3K2, MPEG1, TRAPPC2, SLC24A4, MIDEAS, PKIG, AKAP9, ZFC3H1, PTEN, DYSF, INS, PIK3CD, ABTB1, KDM4B, MAB21L2, RPSAP73, ADA2, MCL1, NAMPT, ZDHHC18, NCF4, GPR27, GLI3,
SLC12A9, ULK1, TLE3, TNKS, CLEC12A, PREX1, FNDC3A, RIPOR2, CCDC74B, KCNE3, LPAR2, EVI2B, MAB21L3, N4BP2L2, SP3, TMEM35A, UBE2R2, RP11-120K18.3, RAB3D, C12orf71, CYTH4, AQP9, PPM1F, LYN, CLEC4D,
MTF2, NCF1, PTPRE, PILRA, AKAP13, GIPR, SCGB2A1, NADK, PLBD1, C3orf62, MEGF9, MARF1, TCAF1, ADAM8, RPS4Y2, GHSR, ZIM3, RP11-424C20.2, SBF2, PRKD2, RP11-44F14.1, RP11-325O24.5, LFNG, CLEC12B, MAFB,
AP000347.2, PRDM13, MORF4L1P5, SRSF6, IQSEC1, ZBTB9, PLEKHM1P1, NBEAL2, GLIPR2, OR7E117P, RP4-669L17.8, SMCHD1, OGA, PRAM1, RPGR, MYD88, PIK3R5, RP11-497H16.7, NKX6-3, C2CD4A, ITPRIP, IGF2R, ZNF782, WDFY3, RAB44

Transcription factor: ZNF516 (zinc finger protein 516)
